Organism: Homo sapiens
Source: Human Phenotype Ontology gene annotations

Genes with this phenotype in their diseases (23):
- ACSL5 (acyl-CoA synthetase long chain family member 5): diarrhea 13 (OMIM:620357, 5/5)
- ALG12 (ALG12 alpha-1,6-mannosyltransferase): ALG12-CDG (ORPHA:79324, occasional)
- BCS1L (BCS1 ubiquinol-cytochrome c reductase complex chaperone): mitochondrial complex III deficiency nuclear type 1 (OMIM:124000, 2/2)
- GCK (glucokinase): Congenital glucokinase-related hyperinsulinism (ORPHA:79299, very frequent)
- HMGCL (3-hydroxy-3-methylglutaryl-CoA lyase): 3-hydroxy-3-methylglutaric aciduria (ORPHA:20, frequent)
- INSR (insulin receptor): Donohue syndrome (OMIM:246200, 1/1); Hyperinsulinism due to INSR deficiency (ORPHA:263458, very frequent)
- KCNJ11 (potassium inwardly rectifying channel subfamily J member 11): Autosomal recessive hyperinsulinism due to Kir6.2 deficiency (ORPHA:79644, very frequent)
- MC2R (melanocortin 2 receptor): glucocorticoid deficiency 1 (OMIM:202200, 1/1)
- MEN1 (menin 1): Insulinoma (ORPHA:97279, very frequent)
- MPV17 (mitochondrial inner membrane protein MPV17): mitochondrial DNA depletion syndrome 6 (hepatocerebral type) (OMIM:256810, 2/6)
- MRAP (melanocortin 2 receptor accessory protein): glucocorticoid deficiency 2 (OMIM:607398, 11/11)
- NAB2 (NGFI-A binding protein 2): Solitary fibrous tumor (ORPHA:2126, very rare)
- NFKB2 (nuclear factor kappa B subunit 2): Deficiency in anterior pituitary function-variable immunodeficiency syndrome (ORPHA:293978, very frequent)
- PAK1 (p21 (RAC1) activated kinase 1): intellectual developmental disorder with macrocephaly, seizures, and speech delay (OMIM:618158, 1/2)
- PCK1 (phosphoenolpyruvate carboxykinase 1): Phosphoenolpyruvate carboxykinase deficiency (ORPHA:2880, very frequent)
- PCK2 (phosphoenolpyruvate carboxykinase 2, mitochondrial): Phosphoenolpyruvate carboxykinase deficiency (ORPHA:2880, very frequent)
- PHKB (phosphorylase kinase regulatory subunit beta): Glycogen storage disease due to liver and muscle phosphorylase kinase deficiency (ORPHA:79240, occasional)
- PPP1R15B (protein phosphatase 1 regulatory subunit 15B): microcephaly, short stature, and impaired glucose metabolism 2 (OMIM:616817)
- ROBO1 (roundabout guidance receptor 1): neurooculorenal syndrome (OMIM:620305, 1/1)
- SLC22A5 (solute carrier family 22 member 5): systemic primary carnitine deficiency disease (OMIM:212140, 1/5)
- STAT6 (signal transducer and activator of transcription 6): Solitary fibrous tumor (ORPHA:2126, very rare)
- UCP2 (uncoupling protein 2): Hyperinsulinism due to UCP2 deficiency (ORPHA:276556, very frequent)
- YY1 (YY1 transcription factor): Insulinoma (ORPHA:97279, very frequent)

Further genes annotated to more specific terms (1):
- TAFAZZIN (tafazzin, phospholipid-lysophospholipid transacylase)

Phenotype: Recurrent hypoglycemia
Recurrent episodes of decreased concentration of glucose in the blood.
Identifier: HP:0001988
Synonyms: hypoglycaemia, recurrent; hypoglycemia, recurrent; Hypoglycemic episodes; Recurrent hypoglycaemia; Recurrent hypoglycemic episodes; Recurrent low blood sugar levels
Parent terms: is a Hypoglycemia
Child terms with annotated genes: Recurrent infantile hypoglycemia (2)
